Gene list: hsa-miR-2277-3p
Species: Homo sapiens
Database: Harmonizome dataset TargetScan Predicted Nonconserved microRNA Targets
Link: http://www.targetscan.org/cgi-bin/targetscan/vert_70/targetscan.cgi?mirg=hsa-miR-2277-3p
Set type: microRNA
Association: target gene-microRNA associations predicted using nonconserved miRNA seed sequences
Measurement: association by computational motif search

Genes (277):
PNMA1 SRSF8 USP18 NUPR2 NUBP2 TRIM38 ADA2 CGNL1 GUCY1A2 COPS6 GRIN3B SMG7 EDRF1 NRSN1 FAM89A NKX2-1 ZNF507 FZR1 DHX40 RUVBL1 TSPEAR REG3A SLC12A8 DNAJC5 CCR2
PKD1 SNX14 VAC14 IRF1 MTCL1 HIC2 MCF2 BICRAL ANGPTL3 ZNF396 PGGHG MAGIX TRIM9 BCL11A VGLL1 ASB7 PRAC1 BUD31 OGDH STARD8 H2AJ FAM43A PGBDF WDPCP MGST2
UBTD2 ICOSLG PPM1E RNF166 ZFY RHOT2 ADAM15 FIBCD1 ATP11A CDKN1A GRIN2B SAPCD2 RPL34 PNRC1 CDKN1C GPR107 TTC28 ABCA1 RCAN1 HIRIP3 PARK7 NAA40 FKBP5 CABYR PAICS
PACSIN1 RBAK EGR4 GABRP KRTAP11-1 ZNF665 HOOK3 ERICH4 FBXW11 OLFML2A FGL2 IDNK CYP2F1 ZNF620 ECHS1 KCNMB1 PAPPA2 C16orf95 CDK5RAP2 C5orf24 NDUFAF5 KDM8 ATXN7L1 RNF2 MTFP1
YPEL2 CFLAR CXorf38 GBA1 EEA1 TSPAN5 ANKS6 DNHD1 BRI3BP MRPL22 SNRPD1 GPR160 PGLYRP4 STXBP3 CCDC148 AGBL5 TMPRSS12 PIAS3 TTN GSTO2 SCN5A PRRG1 SLC35E4 PLCXD3 HGF
GABRA5 RASGRF1 MERTK PDIA3 ZNF10 ZNF174 SIKE1 GIMAP6 PPARD PLXDC1 PRPH PRKG1 HSF2 TPRG1L UBOX5 CALCA GPR83 OAZ2 HOXA7 ZNF394 CRYZL1 MS4A10 TSPAN2 OGFOD3 PABPC1L2A
STEAP2 CDC37L1 DIS3L GABRB3 KLHL7 SERPINA1 PRPH2 MVB12B ZBTB40 LAMC2 ECHDC1 YME1L1 PAIP2 C6orf141 INTS13 PPIA CD58 SRPK1 COMMD8 GPR88 ATP11C TMEM41B YPEL5 AKT1 RASGRP4
GFI1B BAG5 ZNF420 TAPT1 ZNF490 MAPKAPK5 PAXBP1 CLHC1 GGA3 THAP3 ADM PUM2 TMEM234 ATP6V0D1 DYNC2H1 C11orf24 SPTY2D1 TMEM47 TMPPE FAM156B FAM156A MTMR10 FBXO17 FKBP1B RSRC2
SF3B1 SCG5 HGD ZNF676 CREM DUSP19 IL15 HSF5 PRMT2 MRPS35 FIS1 RBMXL1 PPP4R3B PDE10A AKAIN1 CA5B AGPS TIMP3 TRO RHOJ SLC17A8 C1orf50 TUBB3 WDFY1 CFHR5
CLU CIT ZNF276 RTKN SYNJ1 STAT1 PGRMC1 ARG2 SRGN ANAPC1 CFAP97 WFDC8 PPA2 TMSB15A DNM1 PEX13 PEPD UBR3 SMARCA1 SNX18 PHB1 OAS2 NUSAP1 BAZ2A PXDNL
LEPR PLCB1 HEBP2 CHST2 RAB5IF SNAP23 ZNF202 DNMT3B OLIG3 CD164 MBLAC2 LDOC1 DTL MKI67 HSPD1 ZNF678 AK1 FRY DESI2 SP100 CHMP1A GEMIN7 UBXN4 ZNF449 TMSB15B
CYP2S1 NFIC
